GO term: positive regulation of focal adhesion assembly
Species: Sus scrofa
Database: Gene Ontology annotations
Description: Any process that activates or increases the frequency, rate or extent of focal adhesion assembly, the establishment and maturation of focal adhesions.
Identifier: GO:0051894
Synonyms: up regulation of focal adhesion formation; up-regulation of focal adhesion formation; upregulation of focal adhesion formation
Parent terms: is a positive regulation of cell-matrix adhesion; is a regulation of focal adhesion assembly; is a positive regulation of cell-substrate junction organization; is a positive regulation of cell junction assembly
Regulates: positively regulates focal adhesion assembly
Aspect: biological process
Evidence codes: IBA biological aspect of ancestor; IEA electronic annotation; ISS sequence or structural similarity

Genes annotated directly (3):
- VEGFA (vascular endothelial growth factor A): involved in, IEA; ISS
- THY1 (Thy-1 cell surface antigen): involved in, IBA
- PPM1F (protein phosphatase, Mg2+/Mn2+ dependent 1F): involved in, ISS; IEA

Genes annotated directly: involved in, IEA (8):
- ABL1 (ABL proto-oncogene 1, non-receptor tyrosine kinase)
- FERMT2 (FERM domain containing kindlin 2)
- HRG (histidine rich glycoprotein)
- KDR (kinase insert domain receptor)
- NRP1 (neuropilin 1)
- PTPRJ (protein tyrosine phosphatase receptor type J)
- TEK (TEK receptor tyrosine kinase)
- TSC1 (TSC complex subunit 1)
